GO term: T cell migration
Species: Mus musculus
Database: Gene Ontology annotations
Description: The movement of a T cell within or between different tissues and organs of the body.
Identifier: GO:0072678
Synonyms: T lymphocyte migration; T-cell migration; T-lymphocyte migration
Parent terms: is a lymphocyte migration
Child terms with annotated genes: T cell chemotaxis (10); helper T cell diapedesis (3); thymocyte migration (2); T cell extravasation (8); T cell meandering migration (1)
Aspect: biological process
Evidence codes: IDA direct assay; IEA electronic annotation; IMP mutant phenotype; ISO sequence orthology; ISS sequence or structural similarity

Genes annotated directly (10):
- Ccl20 (C-C motif chemokine ligand 20): involved in, IDA PMID:19050256; IDA PMID:24638065
- Cd69 (CD69 antigen): acts upstream of or within, ISO
- S1pr1 (sphingosine-1-phosphate receptor 1): acts upstream of or within, ISO | involved in, IMP PMID:14732704; IEA; ISO
- Gnai1 (G protein subunit alpha i1): involved in, IEA; ISO
- Msn (moesin): involved in, ISS; IEA; ISO
- Itga4 (integrin alpha 4): acts upstream of or within, IMP (occurs in large intestine) PMID:23661644; IMP (occurs in alimentary system lamina propria) PMID:23661644
- Gpr15 (G protein-coupled receptor 15): acts upstream of or within, IMP (occurs in large intestine) PMID:23661644; IMP (occurs in alimentary system lamina propria) PMID:23661644; ISO | involved in, IEA; ISO
- Itgb7 (integrin beta 7): acts upstream of or within, IMP (occurs in large intestine) PMID:23661644; IMP (occurs in alimentary system lamina propria) PMID:23661644
- Gpr15lg (G protein coupled receptor 15 ligand): acts upstream of or within, ISO | involved in, IEA; ISO
- Ccr6 (C-C motif chemokine receptor 6): involved in, IDA PMID:24638065

Further genes annotated to more specific terms (19):
Ccl2, Ccl26, Ccl3, Ccl5, Ccr2, Cd99, Crk, Crkl, Cxcl10, Cxcl12, Cxcl16, Cxcr3, F11r, Gpr183, Icam1, Itgal, Myo1g, Plec, Slc12a2
